GO term: folic acid:proton symporter activity
Species: Bos taurus
Database: Gene Ontology annotations
Description: Enables the transfer of a solute or solutes from one side of a membrane to the other according to the reaction: folic acid(out) + H+(out) = folic acid(in) + H+(in). The main folic acid symporter is the Proton-Coupled Folate Transporter (PCFT/SLC46A1), which has similar affinity for transport of reduced folates (5-methyl THF, 5-formyl THF) and folic acid.
Identifier: GO:0140211
Parent terms: is a folic acid transmembrane transporter activity; is a solute:proton symporter activity
Aspect: molecular function
Evidence codes: IEA electronic annotation

Genes annotated directly (1):
- SLC46A1 (solute carrier family 46 member 1): enables, IEA
